Organism: Homo sapiens
Source: Alliance of Genome Resources disease annotations
Evidence codes: IAGP association of genotype and phenotype

Associated genes (1):
- SLC34A1 (solute carrier family 34 member 1): implicated, IAGP

Disease: hypophosphatemic nephrolithiasis/osteoporosis 1
A hypophosphatemic nephrolithiasis/osteoporosis that has material basis in heterozygous mutation in the SLC34A1 gene on chromosome 5q35.
Identifier: DOID:0080077
Synonyms: NPHLOP1
Parent terms: is a autosomal dominant disease; is a hypophosphatemic nephrolithiasis/osteoporosis
